# common lymphoid progenitor, bone marrow

Organism: Homo sapiens
Source: Human Reference Atlas ASCT+B tables
Organ: bone marrow

Gene markers (6):
ADA, CD200, CYGB, LAT2, PRDX1, UMODL1

Protein markers (7):
CD127+ CD14- CD16- CD3- CD34+ CD38+ CD56+

Located in: Bone marrow
